Organism: Homo sapiens
Source: miEAA, miRPathDB Reactome mature

microRNAs (69):
hsa-let-7i-3p, hsa-miR-100-5p, hsa-miR-106b-5p, hsa-miR-1180-3p, hsa-miR-127-5p, hsa-miR-1276, hsa-miR-1293, hsa-miR-130a-3p, hsa-miR-145-5p, hsa-miR-146a-3p, hsa-miR-146a-5p, hsa-miR-15a-5p, hsa-miR-15b-5p, hsa-miR-16-5p, hsa-miR-17-5p, hsa-miR-186-5p, hsa-miR-18a-5p, hsa-miR-193b-3p, hsa-miR-195-5p, hsa-miR-196a-5p, hsa-miR-19a-3p, hsa-miR-19b-3p, hsa-miR-200a-3p, hsa-miR-200c-3p, hsa-miR-200c-5p,
hsa-miR-208a-3p, hsa-miR-208b-3p, hsa-miR-20a-5p, hsa-miR-212-3p, hsa-miR-221-3p, hsa-miR-29b-3p, hsa-miR-301b-3p, hsa-miR-31-5p, hsa-miR-3144-3p, hsa-miR-324-5p, hsa-miR-331-3p, hsa-miR-34a-3p, hsa-miR-34a-5p, hsa-miR-361-5p, hsa-miR-3617-5p, hsa-miR-3940-5p, hsa-miR-424-5p, hsa-miR-4260, hsa-miR-429, hsa-miR-4483, hsa-miR-4507, hsa-miR-4766-5p, hsa-miR-494-3p, hsa-miR-499a-5p, hsa-miR-5693,
hsa-miR-574-3p, hsa-miR-6078, hsa-miR-615-3p, hsa-miR-651-3p, hsa-miR-6745, hsa-miR-6748-5p, hsa-miR-6756-5p, hsa-miR-6766-5p, hsa-miR-6822-3p, hsa-miR-6839-3p, hsa-miR-744-5p, hsa-miR-760, hsa-miR-8057, hsa-miR-877-5p, hsa-miR-891a-5p, hsa-miR-92a-3p, hsa-miR-93-5p, hsa-miR-935, hsa-miR-98-5p

microRNA set: Deubiquitination
